microRNA set: GO0019212 phosphatase inhibitor activity
Species: Homo sapiens
Database: miEAA, miRWalk GO mature

microRNAs (10):
- hsa-miR-451a
- hsa-let-7e-5p
- hsa-let-7b-5p
- hsa-miR-324-5p
- hsa-miR-320a-3p
- hsa-miR-128-3p
- hsa-miR-92a-3p
- hsa-miR-1-3p
- hsa-miR-877-3p
- hsa-miR-100-5p
